dendrite self-avoidance
Homo sapiens, Gene Ontology annotations

The process in which dendrites recognize and avoid contact with sister dendrites from the same cell.

Identifier: GO:0070593
Synonyms: dendrite repulsion
Parent terms: is a neuron recognition
Aspect: biological process
Evidence codes: IBA biological aspect of ancestor; IEA electronic annotation; ISA sequence alignment; ISS sequence or structural similarity

Genes annotated directly (2):
- DSCAM (DS cell adhesion molecule): involved in, ISS; IBA; IEA
- TNN (tenascin N): involved in, ISA PMID:12812753

Genes annotated directly: involved in, IBA (13):
BSG, CNTN2, CNTN4, CNTN6, DSCAML1, EMB, IGSF9, MYPN, NEXN, NPTN, PALLD, ROBO3, ROBO4
